# abolished peptidase activity

Organism: Schizosaccharomyces pombe
Source: PomBase single-locus phenotype annotations

A molecular function phenotype in which a peptidase activity is absent.

Genes whose perturbation gives this phenotype (4):
- ubp5 (ubiquitin hydrolase Ubp5): ubp5(C222S) (amino_acid_mutation, Not assayed or wild type, Western blot assay) PMID:28947618
- krp1 (kexin): krp1-R82A,R102A (amino_acid_mutation, Not assayed or wild type, sodium dodecyl sulfate polyacrylamide gel electrophoresis) PMID:10931354; krp1-W578* (partial_amino_acid_deletion, Not assayed or wild type, sodium dodecyl sulfate polyacrylamide gel electrophoresis) PMID:10931354; krp1-W578* (partial_amino_acid_deletion, Not assayed or wild type, gel electrophoresis) PMID:9418887; 12 more
- ubp15 (ubiquitin hydrolase Ubp15): ubp15(C239S) (amino_acid_mutation, Not assayed or wild type, Western blot assay) PMID:28947618
- sxa2 (serine carboxypeptidase Sxa2): sxa2-K309A,R310K (amino_acid_mutation, Not assayed or wild type, gel electrophoresis) PMID:10792724; sxa2(1-460) (partial_amino_acid_deletion, Not assayed or wild type, gel electrophoresis) PMID:10792724; sxa2-S200A (amino_acid_mutation, Not assayed or wild type, Chromatography) PMID:10792724; 2 more

Identifier: FYPO:0000669
Synonyms: abolished protease activity; peptidase activity abolished
Parent terms: is a abolished catalytic activity; is a abnormal peptidase activity
